microRNA set: Ksr1
Species: Mus musculus
Database: miEAA, miRTarBase mature

microRNAs (1):
mmu-miR-181a-5p
